# autophagosome

Organism: Sus scrofa
Source: Gene Ontology annotations
Aspect: cellular component
Evidence codes: IBA biological aspect of ancestor; IEA electronic annotation

A double-membrane-bounded compartment that engulfs endogenous cellular material as well as invading microorganisms to target them to the lytic vacuole/lysosome for degradation as part of macroautophagy.

Genes annotated directly (2):
- IRGQ (immunity related GTPase Q): is active in, IEA
- TRIM32 (tripartite motif containing 32): is active in, IEA

Genes annotated directly: is active in, IBA (10):
C9orf72, A0A4X1SMP0, LOC110258247, ATG9A, ULK3, RAB24, ULK2, RAB3GAP2, TBC1D12, FYCO1

Genes annotated directly: located in, IEA (46):
- A0A287A5K8
- A0A287B9Z5
- A0A8D1E428
- A0A8D2BP27
- AMBRA1 (autophagy and beclin 1 regulator 1)
- ATG4B (autophagy related 4B cysteine peptidase)
- ATP13A2 (ATPase cation transporting 13A2)
- AUP1 (AUP1 lipid droplet regulating VLDL assembly factor)
- BECN1 (beclin 1)
- CLN3 (CLN3 lysosomal/endosomal transmembrane protein, battenin)
- F1SUK9
- FTH1 (ferritin heavy chain 1)
- FTL (ferritin light chain)
- GABARAPL1 (GABA type A receptor associated protein like 1)
- GABARAPL2 (GABA type A receptor associated protein like 2)
- HAP1 (huntingtin associated protein 1)
- HTT (huntingtin)
- MAP1LC3A (microtubule associated protein 1 light chain 3 alpha)
- MAP1LC3B (microtubule associated protein 1 light chain 3 beta)
- MAP1LC3C (microtubule associated protein 1 light chain 3 gamma)
- MAPK15 (mitogen-activated protein kinase 15)
- NBR1 (NBR1 autophagy cargo receptor)
- NRBF2 (nuclear receptor binding factor 2)
- OPTN (optineurin)
- OSBPL7 (oxysterol binding protein like 7)
- PEG3 (paternally expressed 3)
- PIK3C3 (phosphatidylinositol 3-kinase catalytic subunit type 3)
- PIK3R4 (phosphoinositide-3-kinase regulatory subunit 4)
- PIP4K2A (phosphatidylinositol-5-phosphate 4-kinase type 2 alpha)
- PIP4K2B (phosphatidylinositol-5-phosphate 4-kinase type 2 beta)
- PIP4K2C (phosphatidylinositol-5-phosphate 4-kinase type 2 gamma)
- RAB12 (RAB12, member RAS oncogene family)
- SNAP29 (synaptosome associated protein 29)
- SQSTM1 (sequestosome 1)
- STX17 (syntaxin 17)
- TAX1BP1 (Tax1 binding protein 1)
- TBC1D17 (TBC1 domain family member 17)
- TBC1D5 (TBC1 domain family member 5)
- TMEM230 (transmembrane protein 230)
- TRIM21 (tripartite motif containing 21)
- UBQLN2 (ubiquilin 2)
- UBQLN4 (ubiquilin 4)
- VPS11 (VPS11 core subunit of CORVET and HOPS complexes)
- VTI1A (vesicle transport through interaction with t-SNAREs 1A)
- WDFY3 (WD repeat and FYVE domain containing 3)
- WIPI2 (WD repeat domain, phosphoinositide interacting 2)

Genes annotated directly: is active in, IBA | located in, IEA (12):
- ATG14 (autophagy related 14)
- ATG5 (autophagy related 5)
- ATG9B (autophagy related 9B)
- CALCOCO2 (calcium binding and coiled-coil domain 2)
- RAB23 (RAB23, member RAS oncogene family)
- RUFY4 (RUN and FYVE domain containing 4)
- STING1 (stimulator of interferon response cGAMP interactor 1)
- TBC1D25 (TBC1 domain family member 25)
- TP53INP1 (tumor protein p53 inducible nuclear protein 1)
- TP53INP2 (tumor protein p53 inducible nuclear protein 2)
- UBQLN1 (ubiquilin 1)
- ULK1 (unc-51 like autophagy activating kinase 1)

Further genes annotated to more specific terms (27):
A0A4X1VC33 ATG16L1 ATP6AP2 CHMP1A CHMP2A CHMP2B CHMP4A CHMP5 CHMP6 DAPK2 ENTPD4 JMY LAMP1 LAMP2 LRRK2 RAB2B RAB30 RAB7A RUBCNL SH3GLB1 TECPR1 TEX264 TM9SF1 TMEM150B UVRAG
WIPI1 YKT6

Identifier: GO:0005776
Synonyms: autophagic vacuole
Parent terms: is a vacuole
Child terms with annotated genes: autophagosome membrane (37); autophagosome lumen (1); amphisome (8)
